Organism: Homo sapiens
Source: KEA3, PhosphoNetworks.rawKSI library
Content: substrates found on protein microarrays (PhosphoNetworks)

Substrates (152):
ARHGAP20, CCM2, RXRA, FOXN3, SRSF7, IKZF1, SRSF1, TERF1, SMAD3, SMARCAD1, MYF6, ARFGAP2, STAT6, RBM22, DNAJB2, CTTN, TRIP10, ABI2, HCLS1, MLX, PCBP2, NELFA, SREK1, MDM4, AVEN,
RBM5, PPP1R13L, BCL11A, ZNF221, SERBP1, CD99L2, MXD1, SRSF6, RSBN1, TREX1, GADD45A, PHLDA2, HNRNPK, UTP18, EZH1, MED28, MATR3, TCEAL6, ATF6, DGCR8, TRAT1, ANKS1A, NFATC3, PRKACA, NCOA4,
SOX9, SYNJ2, LUZP1, GTF2B, RPS20, EIF4H, MAPK8, ZMAT2, PHACTR3, RAD54B, TEAD1, CBL, NCAPH2, CIAO1, ZRANB2, RBM17, ZNF223, ZSCAN21, SMYD2, DDX39A, CDK2AP1, SRSF11, GPBP1L1, CPSF3, LUC7L2,
MIS18BP1, CSRP3, NUCKS1, DAXX, NRIP2, PINX1, KCNIP4, SMPX, TOE1, EIF4G3, NUP133, NOL7, PRKCD, PLEKHA4, SLX4, WDR45B, XPA, ERAL1, NCBP2, ACAP2, FOXP4, ID2, PCBP3, POP7, MEF2C,
BMX, ZBTB18, CSNK1G2, ETS1, KHDRBS2, ZC3H11A, TCEA1, HIRIP3, PLG, PRMT1, GAS7, MTA1, ERI1, OTUD7B, AGER, FIP1L1, SNRNP70, KLHL25, MYRF, RAG2, THAP8, NR1D1, BRD2, CEP43, RELL2,
RUNX1T1, GTF2E1, THRA, NEK3, NEUROD1, NOC2L, PBX2, MDFI, DHX29, KCNIP2, NUCLEOLIN, CDK9, NIPBL, JAZF1, CHGB, METTL3, TSN, ACTL6B, CC2D1A, SNIP1, FGR, SSBP4, SSBP3, SNF8, TFPT,
MISP, ZHX1

Kinase: AKT1 (AKT serine/threonine kinase 1)
